Compounds and their targets, Probes & Drugs
Organism: Homo sapiens
Each line gives the genes, then the name.

TRPV1 (biochemical pActivity 7.75; cellular pActivity 7.48) -> PMID25666693-Compound-156
TRPV1 (biochemical pActivity 7.8; cellular pActivity 7.41) -> PMID25666693-Compound-104
TRPV1 (biochemical pActivity 7.92) -> PMID25666693-Compound-112
TRPV1 (biochemical pActivity 7.96; cellular pActivity 7.38) -> PD186942
TRPV1 (biochemical pActivity 8.0) -> PMID25666693-Compound-113
TRPV1 (biochemical pActivity 8.0) -> PMID25666693-Compound-59
TRPV1 (biochemical pActivity 8.0) -> Dibenzylurea
TRPV1 (biochemical pActivity 8.12; cellular pActivity 8.12) -> JNJ-38893777
TRPV1 (biochemical pActivity 8.22) -> PMID25666693-Compound-125
TRPV1 (biochemical pActivity 8.39) -> PMID25666693-Compound-119
TRPV1 (biochemical pActivity 8.52) -> PMID25666693-Compound-122
TRPV1 (biochemical pActivity 8.74) -> PMID25666693-Compound-126
TRPV1 (biochemical pActivity 9.0) -> PMID25666693-Compound-120
TRPV1 (biochemical pActivity 9.0) -> PMID25666693-Compound-62
TRPV1 (biochemical pActivity 9.15) -> PMID25666693-Compound-123
TRPV1 (biochemical pActivity 9.29) -> PMID25666693-Compound-121
TRPV1 (biochemical pActivity 9.89) -> PMID25666693-Compound-124
TRPV1 (biochemical pActivity 9.96; cellular pActivity 7.2); TRPV2 (biochemical pActivity 6.96); TRPV4 (biochemical pActivity 6.96) -> KJM429
TRPV1 (blocker) -> PD049435
TRPV1 (blocker, antagonist; biochemical pActivity 8.4; cellular pActivity 7.93); TRPV2 (biochemical pActivity 5.4); TRPV4 (biochemical pActivity 5.4) -> IODORESINIFERATOXIN
TRPV1 (blocker, antagonist; biochemical pActivity 9.0; cellular pActivity 9.0; drug target) -> AMG-517
TRPV1 (blocker; biochemical pActivity 8.3) -> AZD-1386
TRPV1 (blocker; biochemical pActivity 8.3; cellular pActivity 8.52) -> A-425619
TRPV1 (blocker; biochemical pActivity 8.43; cellular pActivity 8.56) -> AMG628
TRPV1 (blocker; biochemical pActivity 8.4; cellular pActivity 8.47) -> A778317
TRPV1 (cellular pActivity 4.0); TRPA1 (cellular pActivity 6.17) -> PD218998
TRPV1 (cellular pActivity 4.0); TRPA1 (cellular pActivity 6.28) -> ISOPROPYL ISOTHIOCYANATE
TRPV1 (cellular pActivity 4.82) -> PD187505
TRPV1 (cellular pActivity 5.14) -> PD179972
TRPV1 (cellular pActivity 5.15); TRPM8 (cellular pActivity 6.77) -> PD227720
TRPV1 (cellular pActivity 5.2) -> PD182111
TRPV1 (cellular pActivity 5.29); TRPM8 (cellular pActivity 5.04); TRPA1 (cellular pActivity 7.78) -> CHEMBL3298923
TRPV1 (cellular pActivity 5.45) -> PD182185
TRPV1 (cellular pActivity 5.56) -> PD093166
TRPV1 (cellular pActivity 5.59) -> Oleoyl Serotonin
TRPV1 (cellular pActivity 5.6) -> PD182184
TRPV1 (cellular pActivity 5.68) -> PD182297
TRPV1 (cellular pActivity 5.86) -> PD093172
TRPV1 (cellular pActivity 5.9) -> PD181850
TRPV1 (cellular pActivity 5.9) -> PD182296
